# HCC-33

Organism: Homo sapiens
Source: Harmonizome dataset COSMIC Cell Line Gene CNV Profiles
Set type: cell line
Association: gene-cell line associations by copy number variation of gene across cell lines
Measurement: copy number variation by microarray

cell line derived from lung (Cancer Cell Line Encyclopedia)

High copy number (53):
- ANKLE2 (ankyrin repeat and LEM domain containing 2)
- LRCOL1 (leucine rich colipase like 1)
- GALNT9 (polypeptide N-acetylgalactosaminyltransferase 9)
- POLE (DNA polymerase epsilon, catalytic subunit)
- ISG15 (ISG15 ubiquitin like modifier)
- AGRN (agrin)
- NOC2L (NOC2 like nucleolar associated transcriptional repressor)
- RNF223 (ring finger protein 223)
- GOLGA3 (golgin A3)
- FBRSL1 (fibrosin like 1)
- PGAM5 (PGAM family member 5, mitochondrial serine/threonine protein phosphatase)
- DDX51 (DEAD-box helicase 51)
- CHFR (checkpoint with forkhead and ring finger domains)
- SAMD11 (sterile alpha motif domain containing 11)
- KLHL17 (kelch like family member 17)
- LOC100130238
- P2RX2 (purinergic receptor P2X 2)
- ZNF26 (zinc finger protein 26)
- PLEKHN1 (pleckstrin homology domain containing N1)
- NOC4L (nucleolar complex associated 4 homolog)
- PXMP2 (peroxisomal membrane protein 2)
- HES4 (hes family bHLH transcription factor 4)
- EP400 (E1A binding protein p400)
- HES5 (hes family bHLH transcription factor 5)
- EP400P1 (EP400 pseudogene 1)
- TNFRSF14 (TNF receptor superfamily member 14)
- TNFRSF18 (TNF receptor superfamily member 18)
- MIR200A (microRNA 200a)
- MIR200B (microRNA 200b)
- PANK4 (pantothenate kinase 4 (inactive))
- TNFRSF4 (TNF receptor superfamily member 4)
- B3GALT6 (beta-1,3-galactosyltransferase 6)
- UBE2J2 (ubiquitin conjugating enzyme E2 J2)
- C1orf159 (chromosome 1 open reading frame 159)
- TTLL10 (tubulin tyrosine ligase like 10)
- ZNF605 (zinc finger protein 605)
- C1QTNF12 (C1q and TNF related 12)
- MIR429 (microRNA 429)
- LOC115110
- PRXL2B (peroxiredoxin like 2B)
- SDF4 (stromal cell derived factor 4)
- SNORA49 (small nucleolar RNA, H/ACA box 49)
- PLCH2 (phospholipase C eta 2)
- MMEL1 (membrane metalloendopeptidase like 1)
- TTC34 (tetratricopeptide repeat domain 34)
- COL9A2 (collagen type IX alpha 2 chain)
- ZMPSTE24 (zinc metallopeptidase STE24)
- TMCO2 (transmembrane and coiled-coil domains 2)
- PPT1 (palmitoyl-protein thioesterase 1)
- RLF (RLF zinc finger)
- CAP1 (cyclase associated actin cytoskeleton regulatory protein 1)
- MFSD2A (MFSD2 lysolipid transporter A, lysophospholipid)
- TRIT1 (tRNA isopentenyltransferase 1)

Low copy number (8):
GARIN6, SPANXN2, UBE2NL, STK32C, JAKMIP3, DPYSL4, OR51A4, ALG1L2
